Transcription factor: HMX1 (H6 family homeobox 1)
Species: Homo sapiens
Database: ChEA3 tissue library, all tissues
Content: genes co-expressed with the factor in samples of this tissue

Co-expressed genes (300):
MRPS12, CHCHD10, TBX1, PSENEN, RPL27, DCXR, SAMD11, LRRC61, NKX2-5, HES4, ZNF503, TMEM250, SENP3, ZNF703, FOXC1, SPOUT1, SRM, HOXD13, TMEM132E, COMTD1, CDKN2A, PNMA6A, HSPBP1, CDT1, RAC3,
TLX3, SF3A2, ADRA2C, NKX2-8, H2AX, CDC34, DNPH1, PRMT7, ISL2, SMO, ADCK2, ELP5, ZNF580, CLPP, NAA10, GAL, GATD3, ZMYND19, FZD9, CCDC106, HOXC4, CCHCR1, NPAS1, PRR7, NME3,
DDX54, HOXD11, TRIP6, ZNF784, SLC25A1, STRA13, MNX1, CBY2, LRP3, H1-10, TAF10, MYPOP, UBE2M, MAZ, RPL23A, ENTREP3, SLC25A10, SLC33A2, FBRSL1, AURKAIP1, ZNF358, ZNF598, MEA1, CKB, ZNF219,
NRARP, NELFB, WDR18, AC009299.5, TCEA2, LRFN1, CDK16, CLN6, UBE2S, GIPC1, PKN3, THAP7, ZNF296, ZNF768, NKX2-4, UFSP1, NXPH4, TP53, FBXL19, NT5DC2, UTS2R, RBM42, RORB, IRX6, SPINDOC,
MBD3, SDSL, HOXA11, NCLN, SESN2, ANKRD16, KCTD17, CSNK1E, ALYREF, ATP6V0C, RAB5C, CARD19, TMUB1, CTDNEP1, TST, CHERP, H2AC25, TYSND1, NPM3, TMEM253, UBL7, ZNF205, IRF2BP1, NME2, HSD17B10,
RNASEK, RP11-166B14.1, SIVA1, ALDH16A1, RPSAP40, RPL10, CAPN15, CTU1, MRPS16, FOXD1, ZNF282, MZT2B, JMJD8, HMG20B, FNDC10, MARK4, MIF, NDUFAF8, PRDM13, SNRPA, TMEM161A, FBXO44, INO80E, KIF26A, DPH2,
INAFM1, SDHAF1, TMEM201, MYBL2, MRPL12, VSX2, NKD2, AKT1S1, GYS1, PKMYT1, KLRG2, GPS1, E2F1, PROSER2, PPP1R35, NDUFS8, PRR14, RNF40, WNT3A, STRN4, RPRML, BARX1, GALK1, TIMM50, PPP1R14B,
FBF1, SHISA8, ATAD3A, IRS4, DIPK1B, FOXF2, RPUSD1, HOXA5, ECI1, STUB1, UBTD1, CEP170B, PDCD2, HIGD2A, C19orf47, ENPP7P6, FAM89A, RNF126, SSBP4, CTB-50L17.10, SAC3D1, B4GALT2, HOXC9, DVL1, ITPKA,
IRAK1, KHSRP, PRPF19, TELO2, TBC1D10B, MED27, GSC, ATP5MC2, MTX1, NR2F6, RNF187, MT-ATP6, REXO4, MTA1, ZNF777, GJD3, HOXA4, DHX30, JMJD4, ISYNA1, C1QL1, SLX1A, PUSL1, POLD2, NT5C3B,
MAP3K10, POLRMT, TLX1, RP11-583F2.6, ST6GALNAC4, NENF, PLP2, PRELID1, KDELR1, GRAMD1A, SAYSD1, ADAM11, SAMD1, TMEM223, SETD1A, P2RY11, KCNQ4, ZNF787, SSNA1, AMOT, NAXE, YDJC, TIMM17B, MCRS1, RFXANK,
MRPS34, UBL4A, FAM171A2, MRPL4, RPS15, SLC27A4, CDK5, BCAT2, MLST8, GIT1, DNAAF3, RASL10B, TGFBR3L, ELAC2, RP3-342P20.2, HOXB6, ATP5F1D, EPHA8, AC009065.1, SPATA2L, NOL12, SHARPIN, TPRN, TTLL12, TEDC1,
RNF208, MXD4, SCAF1, OXLD1, LRRC45, RPL18A, RPS10, UBQLN4, HOXA3, FBRS, STK11, F8A2, MTND1P23, RPS2, JUND, PDXP, DLX2, NT5M, WDR5, HDHD3, SNAPC4, NOC2LP2, TMEM121, EDF1, PRCC
